microRNA set: GO0050729 positive regulation of inflammatory response
Species: Rattus norvegicus
Database: miEAA, miRWalk GO mature

microRNAs (1):
- rno-miR-1-3p
